# GLYR1 (glyoxylate reductase 1 homolog)

Organism: Homo sapiens
Source: ChEA3 tissue library, cervix
Content: genes co-expressed with the factor in samples of this tissue

Co-expressed genes (300):
PIAS4, IQCE, RP11-977G19.10, PMF1, B4GALT2, ISOC2, AC006011.4, CRTC2, NUMBL, UBAP2L, PDK2, SOX12, NTHL1, POLR2L, UCP3, NAGPA, ATN1, CTU1, MRPL4, CLPTM1, SIRT6, GADD45GIP1, ACP2, NFIC, MAP2K7,
CNOT3, RNF220, CDC37, ASPHD1, IDH3G, RBM42, DDX54, EIF3G, ZNF579, SRPRA, RAB5C, PWWP2B, GSK3A, YIPF2, ARL8A, TSR3, GMPPA, SP2, SDF4, ZNF384, SETD1A, FKBP2, MBD6, CCDC124, SIX2,
ABCD1, SPRYD3, SNRNP70, WHRN, RTL8A, ZBTB12, HNRNPUL2-BSCL2, SLC25A23, MLLT1, G6PD, MSLNL, PYCR1, MPV17L2, ZC3H18, ABCF1, PRKRIP1, ETV2, ZNF768, FSCN1, FLYWCH2, SRM, FBRSL1, CHERP, AC068134.10, SLC25A6,
MON1A, TCF3, TBC1D17, GATA2, FARSA, CYB5R3, TRIR, CAPNS1, EMP3, CRIP1, INO80E, FGFRL1, MRPS34, CMTM1, FOXP4, MRPL12, NPRL3, MCRIP2P1, CDIPT, NUDT1, PHETA2, TCAP, SCAF1, RP11-438J1.1, ALG3,
PPAN, ATP6V0C, MIF, NOC4L, GET3, RAB40C, DLX1, EDF1, GATAD2A, TAF6, RP11-618P17.4, CDKN2A, COPE, TLX3, LTBR, UBQLN4, AKT1S1, SGF29, METTL26, PLPPR2, SLC38A12, EXOSC4, AC127070.1, ZNF777, TEAD4,
REPIN1, BABAM1, HCN2, ZNF865, FURIN, RAD23A, HSPBP1, YIPF3, P2RY11, SAP130, PRCC, STX10, CCNP, MRPL34, CISD3, RPL8, KRT86, NACC1, PTMS, ENTREP3, TXNDC11, TAB1, CSNK1G2, C1orf159, PEX14,
CBX8, CDC34, B4GALT7, MLST8, RTL8C, PRKCSH, LIN37, UCK2, NR1H2, FKBP8, GALR2, PNKD, ENKD1, U2AF2, BASP1, HSPB1, FLOT2, UBL7, OTX1, ZDHHC9, TXN2, SDF2L1, LRRC61, WBP2, AC112497.1,
WDR46, HYAL3, MLF2, LMAN2, CCDC12, EMC6, CNPY3, MANF, PACSIN3, ENDOG, SGTA, SLC25A22, UBTF, MYDGF, LY6K, PRPF19, TMEM214, PIERCE1, PGAP6, FDX2, SSR4, NR2F6, NDUFB7, MEF2D, THRA,
SRRM2, BCL9, MEF2B, B9D2, THAP8, DDA1, SF3B4, AMIGO3, FAM174C, C6orf136, KHSRP, ELF4, ZNF787, CACTIN, CCDC86, SAMD1, FTSJ3, RPS28, ATXN2L, PFN1, MRPL28, NFKBIL1, EFNA3, RPL36, NOL3,
DOHH, SF3A2, MRPL43, PPP5C, IKZF4, GRINA, CDR2L, ZNF358, PPP1R14B, RAB11B, ELK1, RRP9, ZMIZ2, NOB1, ZNF296, FXYD5, GABRA3, SLX9, RBM10, UBQLN4P1, CCDC137, RNF44, CARM1, SLC41A1, KRTAP5-1,
DOK4, POLR2E, C19orf53, TBC1D13, TSSK3, CCER2, PEMT, ZYX, PRKAR1B, SNX8, CPNE2, MED25, RP1-179P9.3, KLF13, DDRGK1, STX4, HEY2, NDUFB10, DPH2, GPATCH4, FAM50A, KRTCAP2, ELOB, SH3GL1, RP11-5A19.5,
SRCAP, CPLX1, FBXL16, EIF2AK1, ABHD6, ONECUT2, HNRNPUL1, RP13-128O4.3, CCDC102A, POMGNT2, CCNO, ASCC2, MAPK3, KLC2, MEN1, WBP1LP2, RBPMS2, PLK1, SMARCC1, IMPDH1, GFY, SLC10A3, ZSWIM5, SAMD10, SH2B1
